Organism: Homo sapiens
Source: Harmonizome dataset GeneRIF Biological Term Annotations
Set type: biological term
Association: gene-biological term associations from literature-supported statements describing functions of genes
Measurement: association by literature curation

Genes (10):
F13A1 APP TSN ABCA1 TSNAX LMO4 AGO2 HYAL1 VDAC1 PLTP

Set: barrel
